Organism: Homo sapiens
Source: Harmonizome dataset NURSA Protein Complexes
Set type: protein complex
Association: protein-protein complex associations by identification of protein in complex recovered using IP-MS
Measurement: protein complex by immuno-precipitation followed by mass spectrometry

Genes (59):
- ANKRD28 (ankyrin repeat domain 28)
- ANKRD52 (ankyrin repeat domain 52)
- ARHGEF2 (Rho/Rac guanine nucleotide exchange factor 2)
- CNOT12 (CCR4-NOT transcription complex subunit 12)
- CNOT2 (CCR4-NOT transcription complex subunit 2)
- CROCC (ciliary rootlet coiled-coil, rootletin)
- DCD (dermcidin)
- DNAH8 (dynein axonemal heavy chain 8)
- EEF1A1 (eukaryotic translation elongation factor 1 alpha 1)
- EIF3D (eukaryotic translation initiation factor 3 subunit D)
- FHL3 (four and a half LIM domains 3)
- H2AC8 (H2A clustered histone 8)
- H2BC10 (H2B clustered histone 10)
- HECTD3 (HECT domain E3 ubiquitin protein ligase 3)
- HNRNPU (heterogeneous nuclear ribonucleoprotein U)
- HSPA1B (heat shock protein family A (Hsp70) member 1B)
- HSPA1L (heat shock protein family A (Hsp70) member 1 like)
- HSPA2 (heat shock protein family A (Hsp70) member 2)
- HSPA5 (heat shock protein family A (Hsp70) member 5)
- HSPA6 (heat shock protein family A (Hsp70) member 6)
- HSPA8 (heat shock protein family A (Hsp70) member 8)
- HSPB1 (heat shock protein family B (small) member 1)
- KCNN2 (potassium calcium-activated channel subfamily N member 2)
- LMNA (lamin A/C)
- MAD1L1 (mitotic arrest deficient 1 like 1)
- MAP1A (microtubule associated protein 1A)
- MTHFSD (methenyltetrahydrofolate synthetase domain containing)
- NCOA6 (nuclear receptor coactivator 6)
- NEB (nebulin)
- NUCLEOLIN (nucleolin multifunctional protein)
- PPP6C (protein phosphatase 6 catalytic subunit)
- PPP6R1 (protein phosphatase 6 regulatory subunit 1)
- PPP6R3 (protein phosphatase 6 regulatory subunit 3)
- PRDX2 (peroxiredoxin 2)
- PRKDC (protein kinase, DNA-activated, catalytic subunit)
- PRMT1 (protein arginine methyltransferase 1)
- RBBP5 (RB binding protein 5, histone lysine methyltransferase complex subunit)
- RFC5 (replication factor C subunit 5)
- RPL8 (ribosomal protein L8)
- SETD2 (SET domain containing 2, histone lysine methyltransferase)
- SPACA7 (sperm acrosome associated 7)
- SPAG9 (sperm associated antigen 9)
- THNSL1 (threonine synthase like 1)
- TJAP1 (tight junction associated protein 1)
- TOP2A (DNA topoisomerase II alpha)
- TRNT1 (tRNA nucleotidyl transferase 1)
- TUBA1B (tubulin alpha 1b)
- TUBA1C (tubulin alpha 1c)
- TUBA3E (tubulin alpha 3e)
- TUBB (tubulin beta class I)
- TUBB2A (tubulin beta 2A class IIa)
- TUBB3 (tubulin beta 3 class III)
- TUBB4B (tubulin beta 4B class IVb)
- TUBB6 (tubulin beta 6 class V)
- TUSC1 (tumor suppressor candidate 1)
- UBA52 (ubiquitin A-52 residue ribosomal protein fusion product 1)
- UBQLN1 (ubiquilin 1)
- XXYLT1 (xyloside xylosyltransferase 1)
- ZNF84 (zinc finger protein 84)

Gene list: BL7720 (ARHGEF2)
